# Narcolepsy-Cataplexy Syndrome

Organism: Homo sapiens
Source: Enrichr library GeDiPNet 2023
Set type: genes associated with a disease
Resource: http://gedipnet.bicnirrh.res.in/

Genes (17):
- CHKB (choline kinase beta)
- CPT1B (carnitine palmitoyltransferase 1B)
- CTSH (cathepsin H)
- HCRT (hypocretin neuropeptide precursor)
- HCRTR2 (hypocretin receptor 2)
- HLA-DQB1 (major histocompatibility complex, class II, DQ beta 1)
- HLA-DRB1 (major histocompatibility complex, class II, DR beta 1)
- MOG (myelin oligodendrocyte glycoprotein)
- P2RY11 (purinergic receptor P2Y11)
- PENK (proenkephalin)
- SOCS2 (suppressor of cytokine signaling 2)
- TAC1 (tachykinin precursor 1)
- TNFSF4 (TNF superfamily member 4)
- TRA (T cell receptor alpha locus)
- TRH (thyrotropin releasing hormone)
- UBXN2B (UBX domain protein 2B)
- ZNF365 (zinc finger protein 365)
